Organism: Xenopus laevis
Source: Gene Ontology annotations
Aspect: biological process
Evidence codes: ISS sequence or structural similarity

Genes annotated directly (1):
- pef1.L (penta-EF-hand domain containing 1 L homeolog): acts upstream of or within, ISS

GO term: positive regulation of protein monoubiquitination
Any process that activates or increases the frequency, rate or extent of protein monoubiquitination.
Identifier: GO:1902527
Synonyms: positive regulation of protein monoubiquitinylation; positive regulation of protein monoubiquitylation; up regulation of protein monoubiquitination; up regulation of protein monoubiquitinylation; up regulation of protein monoubiquitylation; up-regulation of protein monoubiquitination
Parent terms: is a positive regulation of protein ubiquitination; is a regulation of protein monoubiquitination
Regulates: positively regulates protein monoubiquitination
